Organism: Homo sapiens
Source: DSigDB
Evidence: PubChem bioassay activity

Targets (2):
- ESR1 (estrogen receptor 1): Potency 26.6032 uM; Potency 65.8091 uM; ER Potency (uM) 65.8091 uM
- KAT2A (lysine acetyltransferase 2A): Potency 31.6228 uM

Compound: Avobenzone
